PDZD4 (Homo sapiens): relations recorded in MSigDB transcription factor motif sets

PDZD4 has its expression controlled by AHR; DDIT3; MAZ; MIF; MTF1; RFX1; SP1.